# chr10 19163482 19176534

Organism: Gallus gallus
Source: miEAA, miRBase Cluster precursor

microRNAs (2):
- gga-mir-6550
- gga-mir-12217
